GO term: platelet-derived growth factor binding
Species: Homo sapiens
Database: Gene Ontology annotations
Description: Binding to platelet-derived growth factor.
Identifier: GO:0048407
Synonyms: PDGF binding
Parent terms: is a growth factor binding
Aspect: molecular function
Evidence codes: IBA biological aspect of ancestor; IDA direct assay; IEA electronic annotation; IPI physical interaction

Genes annotated directly (11):
- COL1A1 (collagen type I alpha 1 chain): enables, IDA PMID:8900172
- COL1A2 (collagen type I alpha 2 chain): enables, IDA PMID:8900172
- COL2A1 (collagen type II alpha 1 chain): enables, IDA PMID:8900172
- COL3A1 (collagen type III alpha 1 chain): enables, IDA PMID:8900172
- COL4A1 (collagen type IV alpha 1 chain): enables, IDA PMID:8900172
- COL5A1 (collagen type V alpha 1 chain): enables, IDA PMID:8900172
- COL6A1 (collagen type VI alpha 1 chain): enables, IDA PMID:8900172
- PDGFA (platelet derived growth factor subunit A): enables, IPI with PDGFB PMID:7073684
- PDGFB (platelet derived growth factor subunit B): enables, IPI with PDGFA PMID:7073684
- PDGFRA (platelet derived growth factor receptor alpha): enables, IPI with PDGFC PMID:10806482; IPI with PDGFB PMID:2536956; IPI with PDGFA PMID:2536956; IDA PMID:2554309; 3 more
- PDGFRB (platelet derived growth factor receptor beta): enables, IPI with PDGFB PMID:2536956; IDA PMID:2554309; IDA PMID:2850496; IBA; 1 more
